# apoptotic process involved in heart morphogenesis

Organism: Mus musculus
Source: miEAA, miRPathDB GO Biological process mature

microRNAs (6):
mmu-miR-201-5p, mmu-miR-152-3p, mmu-miR-148a-3p, mmu-miR-125b-2-3p, mmu-miR-1960, mmu-miR-148b-3p
